# DG(22:6(4Z,7Z,10Z,13Z,16Z,19Z)/22:2(13Z,16Z)/0:0)

Organism: Homo sapiens
Source: Harmonizome dataset HMDB Metabolites of Enzymes
Set type: metabolite
Association: protein-metabolite associations by manual literature curation
Measurement: association by literature curation

Genes (120):
- AGK (acylglycerol kinase)
- AKAP13 (A-kinase anchoring protein 13)
- ARAF (A-Raf proto-oncogene, serine/threonine kinase)
- ARHGAP29 (Rho GTPase activating protein 29)
- ARHGAP45 (Rho GTPase activating protein 45)
- ARHGEF2 (Rho/Rac guanine nucleotide exchange factor 2)
- ARHGEF28 (Rho guanine nucleotide exchange factor 28)
- AWAT1 (acyl-CoA wax alcohol acyltransferase 1)
- AWAT2 (acyl-CoA wax alcohol acyltransferase 2)
- BRAF (B-Raf proto-oncogene, serine/threonine kinase)
- CDC42BPA (CDC42 binding protein kinase alpha)
- CDC42BPB (CDC42 binding protein kinase beta)
- CDC42BPG (CDC42 binding protein kinase gamma)
- CDIPT (CDP-diacylglycerol--inositol 3-phosphatidyltransferase)
- CDS1 (CDP-diacylglycerol synthase 1)
- CDS2 (CDP-diacylglycerol synthase 2)
- CEL (carboxyl ester lipase)
- CHN1 (chimerin 1)
- CHN2 (chimerin 2)
- CHPT1 (choline phosphotransferase 1)
- CIT (citron rho-interacting serine/threonine kinase)
- DAGLA (diacylglycerol lipase alpha)
- DAGLB (diacylglycerol lipase beta)
- DEF8 (differentially expressed in FDCP 8 homolog)
- DGAT1 (diacylglycerol O-acyltransferase 1)
- DGAT2 (diacylglycerol O-acyltransferase 2)
- DGAT2L6 (diacylglycerol O-acyltransferase 2 like 6)
- DGKA (diacylglycerol kinase alpha)
- DGKB (diacylglycerol kinase beta)
- DGKD (diacylglycerol kinase delta)
- DGKE (diacylglycerol kinase epsilon)
- DGKG (diacylglycerol kinase gamma)
- DGKH (diacylglycerol kinase eta)
- DGKI (diacylglycerol kinase iota)
- DGKK (diacylglycerol kinase kappa)
- DGKQ (diacylglycerol kinase theta)
- DGKZ (diacylglycerol kinase zeta)
- GAL3ST1 (galactose-3-O-sulfotransferase 1)
- GMIP (GEM interacting protein)
- KSR1 (kinase suppressor of ras 1)
- KSR2 (kinase suppressor of ras 2)
- LIPC (lipase C, hepatic type)
- LIPE (lipase E, hormone sensitive type)
- LIPF (lipase F, gastric type)
- LIPG (lipase G, endothelial type)
- LPL (lipoprotein lipase)
- MOGAT1 (monoacylglycerol O-acyltransferase 1)
- MOGAT2 (monoacylglycerol O-acyltransferase 2)
- MOGAT3 (monoacylglycerol O-acyltransferase 3)
- MYO9A (myosin IXA)
- MYO9B (myosin IXB)
- PCYT1A (phosphate cytidylyltransferase 1A, choline)
- PDZD8 (PDZ domain containing 8)
- PGS1 (phosphatidylglycerophosphate synthase 1)
- PITPNM1 (phosphatidylinositol transfer protein membrane associated 1)
- PLCB1 (phospholipase C beta 1)
- PLCB2 (phospholipase C beta 2)
- PLCB3 (phospholipase C beta 3)
- PLCB4 (phospholipase C beta 4)
- PLCD1 (phospholipase C delta 1)
- PLCD3 (phospholipase C delta 3)
- PLCD4 (phospholipase C delta 4)
- PLCE1 (phospholipase C epsilon 1)
- PLCG1 (phospholipase C gamma 1)
- PLCG2 (phospholipase C gamma 2)
- PLCH1 (phospholipase C eta 1)
- PLCH2 (phospholipase C eta 2)
- PLCZ1 (phospholipase C zeta 1)
- PLEKHM1 (pleckstrin homology and RUN domain containing M1)
- PLEKHM1P1 (pleckstrin homology and RUN domain containing M1 pseudogene 1)
- PLEKHM3 (pleckstrin homology domain containing M3)
- PLPP1 (phospholipid phosphatase 1)
- PLPP2 (phospholipid phosphatase 2)
- PLPP3 (phospholipid phosphatase 3)
- PNLIP (pancreatic lipase)
- PNLIPRP1 (pancreatic lipase related protein 1)
- PNLIPRP2 (pancreatic lipase related protein 2 (gene/pseudogene))
- PNLIPRP3 (pancreatic lipase related protein 3)
- PNPLA2 (patatin like domain 2, triacylglycerol lipase)
- PNPLA3 (patatin like domain 3, 1-acylglycerol-3-phosphate O-acyltransferase)
- PNPLA4 (patatin like domain 4, phospholipase and triacylglycerol lipase)
- PRKCA (protein kinase C alpha)
- PRKCB (protein kinase C beta)
- PRKCD (protein kinase C delta)
- PRKCE (protein kinase C epsilon)
- PRKCG (protein kinase C gamma)
- PRKCH (protein kinase C eta)
- PRKCI (protein kinase C iota)
- PRKCQ (protein kinase C theta)
- PRKCZ (protein kinase C zeta)
- PRKD1 (protein kinase D1)
- PRKD2 (protein kinase D2)
- PRKD3 (protein kinase D3)
- RACGAP1 (Rac GTPase activating protein 1)
- RAF1 (Raf-1 proto-oncogene, serine/threonine kinase)
- RAPGEF2 (Rap guanine nucleotide exchange factor 2)
- RASGRP1 (RAS guanyl releasing protein 1)
- RASGRP2 (RAS guanyl releasing protein 2)
- RASGRP3 (RAS guanyl releasing protein 3)
- RASGRP4 (RAS guanyl releasing protein 4)
- RASSF1 (Ras association domain family member 1)
- RASSF5 (Ras association domain family member 5)
- ROCK1 (Rho associated coiled-coil containing protein kinase 1)
- ROCK2 (Rho associated coiled-coil containing protein kinase 2)
- SGMS1 (sphingomyelin synthase 1)
- SGMS2 (sphingomyelin synthase 2)
- SNTG1 (syntrophin gamma 1)
- STAC (SH3 and cysteine rich domain)
- STAC2 (SH3 and cysteine rich domain 2)
- STAC3 (SH3 and cysteine rich domain 3)
- TNS2 (tensin 2)
- TRPC3 (transient receptor potential cation channel subfamily C member 3)
- TRPC6 (transient receptor potential cation channel subfamily C member 6)
- TRPC7 (transient receptor potential cation channel subfamily C member 7)
- UNC13A (unc-13 homolog A)
- UNC13B (unc-13 homolog B)
- UNC13C (unc-13 homolog C)
- VAV1 (vav guanine nucleotide exchange factor 1)
- VAV2 (vav guanine nucleotide exchange factor 2)
- VAV3 (vav guanine nucleotide exchange factor 3)

Link: http://www.hmdb.ca/metabolites/HMDB07784
